# PMC6547541-13059 2019 1713 MOESM2 ESM.xlsx-Eig UP-Unnamed 20

Organism: Homo sapiens
Source: Enrichr library Rummagene signatures
Set type: gene sets mined from supplementary tables of open-access papers
Resource: https://rummagene.com/

Labelled up (97):
- EDN2 (endothelin 2)
- ENPP2 (ectonucleotide pyrophosphatase/phosphodiesterase 2)
- FGD2 (FYVE, RhoGEF and PH domain containing 2)
- FZD8 (frizzled class receptor 8)
- GALNT4 (polypeptide N-acetylgalactosaminyltransferase 4)
- GRB7 (growth factor receptor bound protein 7)
- GSTP1 (glutathione S-transferase pi 1)
- HLA-DMB (major histocompatibility complex, class II, DM beta)
- HLA-DQA1 (major histocompatibility complex, class II, DQ alpha 1)
- HLA-DQA2 (major histocompatibility complex, class II, DQ alpha 2)
- HLA-DQB1 (major histocompatibility complex, class II, DQ beta 1)
- HLA-DQB2 (major histocompatibility complex, class II, DQ beta 2)
- HLA-DRA (major histocompatibility complex, class II, DR alpha)
- HLA-DRB1 (major histocompatibility complex, class II, DR beta 1)
- HLA-DRB3 (major histocompatibility complex, class II, DR beta 3)
- HLA-DRB4 (major histocompatibility complex, class II, DR beta 4)
- HLA-DRB5 (major histocompatibility complex, class II, DR beta 5)
- HSPG2 (heparan sulfate proteoglycan 2)
- IER2 (immediate early response 2)
- IFIT2 (interferon induced protein with tetratricopeptide repeats 2)
- IFITM2 (interferon induced transmembrane protein 2)
- IFITM3 (interferon induced transmembrane protein 3)
- KCNQ4 (potassium voltage-gated channel subfamily Q member 4)
- KRT8 (keratin 8)
- LGALS9 (galectin 9)
- LGALS9B (galectin 9B)
- LGALS9C (galectin 9C)
- LPCAT2 (lysophosphatidylcholine acyltransferase 2)
- LRRC8E (leucine rich repeat containing 8 VRAC subunit E)
- MGAT4B (alpha-1,3-mannosyl-glycoprotein 4-beta-N-acetylglucosaminyltransferase B)
- MUC20 (mucin 20, cell surface associated)
- MYT1L (myelin transcription factor 1 like)
- NCK2 (NCK adaptor protein 2)
- NEUROD1 (neuronal differentiation 1)
- NFASC (neurofascin)
- NKX2-2 (NK2 homeobox 2)
- NOVA1 (NOVA alternative splicing regulator 1)
- NR6A1 (nuclear receptor subfamily 6 group A member 1)
- PADI3 (peptidyl arginine deiminase 3)
- PF4 (platelet factor 4)
- PF4V1 (platelet factor 4 variant 1)
- PIGR (polymeric immunoglobulin receptor)
- POC1B-GALNT4 (POC1B-GALNT4 readthrough)
- PROM2 (prominin 2)
- PRSS21 (serine protease 21)
- PRSS22 (serine protease 22)
- PSD (pleckstrin and Sec7 domain containing)
- PSME1 (proteasome activator subunit 1)
- PTPRN (protein tyrosine phosphatase receptor type N)
- PYCARD (PYD and CARD domain containing)
- RAB26 (RAB26, member RAS oncogene family)
- RCC2 (regulator of chromosome condensation 2)
- RGMA (repulsive guidance molecule BMP co-receptor a)
- RGS11 (regulator of G protein signaling 11)
- RHBDF1 (rhomboid 5 homolog 1)
- RHBDL2 (rhomboid like 2)
- RILP (Rab interacting lysosomal protein)
- RIMBP2 (RIMS binding protein 2)
- RRAS (RAS related)
- RUNDC3A (RUN domain containing 3A)
- SBK1 (SH3 domain binding kinase 1)
- SCHIP1 (schwannomin interacting protein 1)
- SCNN1A (sodium channel epithelial 1 subunit alpha)
- SFRP5 (secreted frizzled related protein 5)
- SHMT1 (serine hydroxymethyltransferase 1)
- SIGIRR (single Ig and TIR domain containing)
- SLC38A3 (solute carrier family 38 member 3)
- SLC47A1 (solute carrier family 47 member 1)
- SLC47A2 (solute carrier family 47 member 2)
- SPNS2 (SPNS lysolipid transporter 2, sphingosine-1-phosphate)
- SPTBN4 (spectrin beta, non-erythrocytic 4)
- SRF (serum response factor)
- SSH3 (slingshot protein phosphatase 3)
- SV2A (synaptic vesicle glycoprotein 2A)
- SYP (synaptophysin)
- SYT7 (synaptotagmin 7)
- TAX1BP3 (Tax1 binding protein 3)
- TESC (tescalcin)
- TMC6 (transmembrane channel like 6)
- TMEM63A (transmembrane protein 63A)
- TMPRSS3 (transmembrane serine protease 3)
- TRIM6 (tripartite motif containing 6)
- TRIOBP (TRIO and F-actin binding protein)
- TSPYL2 (TSPY like 2)
- TUBB4A (tubulin beta 4A class IVa)
- UGT2B10 (UDP glucuronosyltransferase family 2 member B10)
- UGT2B11 (UDP glucuronosyltransferase family 2 member B11)
- UGT2B15 (UDP glucuronosyltransferase family 2 member B15)
- UGT2B17 (UDP glucuronosyltransferase family 2 member B17)
- UGT2B28 (UDP glucuronosyltransferase family 2 member B28)
- UGT2B4 (UDP glucuronosyltransferase family 2 member B4)
- UGT2B7 (UDP glucuronosyltransferase family 2 member B7)
- UNC13A (unc-13 homolog A)
- VWC2L (von Willebrand factor C domain containing 2 like)
- WDR72 (WD repeat domain 72)
- WFS1 (wolframin ER transmembrane glycoprotein)
- ZFP36L2 (ZFP36 like 2 zinc finger CCCH-type)

Study: PMC6547541
